microRNA: hsa-miR-26a-2-3p
Species: Homo sapiens
Database: DIANA-TarBase v9

Targets supported by HITS-CLIP (70):
PABPC3, SPTAN1, JARID2, RAB5A, STAM2, APC, SSB, LIMS1, SFXN1, HYCC2, TAX1BP1, MEMO1, SP4, PRPF8, PPP4R3A, SYNCRIP, ECT2, B2M, TGFBR1, STAU1, MYCBP, SNX13, HNRNPD, BRWD1, RET,
BLTP1, SCN8A, SNX27, ZHX1, DDX5, NRDC, CHD6, ABCE1, LONRF1, MSH6, RPS6KB1, SECISBP2L, XRN1, ENSG00000274944, RNMT, ENSG00000264058, KBTBD8, WRN, ACVR1, MON2, TRRAP, ARFIP2, DVL3, PCDHGA9, SMC4,
PHIP, TOP2B, CTNND2, CXXC5, UQCRC2, PIK3R4, ALMS1, MARCKS, GATC, FTO, VKORC1L1, MSH2, UBE2D1, ADAM10, SEC24D, CPSF6, FUBP1, UBR5, CD24, GLYR1

Targets supported by HITS-CLIP, PAR-CLIP (10):
- ARHGAP12 (Rho GTPase activating protein 12)
- CCNA2 (cyclin A2)
- CCNT1 (cyclin T1)
- CSDE1 (cold shock domain containing E1)
- DHX15 (DEAH-box helicase 15)
- EIF4G2 (eukaryotic translation initiation factor 4 gamma 2)
- NUFIP2 (nuclear FMR1 interacting protein 2)
- PABPC1 (poly(A) binding protein cytoplasmic 1)
- PIGW (phosphatidylinositol glycan anchor biosynthesis class W)
- SMARCE1 (SWI/SNF related BAF chromatin remodeling complex subunit E1)

Targets supported by PAR-CLIP (571):
NXF1, ZMYM4, RBM27, SRRM2, HK1, RAB10, PRR14L, ANKLE2, RBM39, RAF1, PTBP3, YY1, PHLDA3, HCFC1, ORMDL1, JMJD1C, SZRD1, SOX12, LLPH, SLTM, ARID5A, UCHL3, BBX, RBMX, ARCN1,
WBP1L, NOP58, ATP5F1B, ELOVL7, PPP1CA, RPL31, ACTMAP, MAP1B, SP2, ZNF281, ZMAT2, IGF2R, B3GNT2, RNF40, KBTBD6, CEBPZOS, KIAA0232, TMED10, ZNF507, PRPF3, IARS1, NACA, ESCO2, PEDS1-UBE2V1, CDKN1B,
MSMO1, AFF4, FEM1C, DFFA, UBTF, DDX46, ZBTB37, ISOC2, CASP8AP2, SMG1, LRRC59, PRMT5, CHMP4B, BAHCC1, ZNRF3, FRS2, MAPKAPK2, DCK, EPRS1, TMEM127, AURKB, SLC15A4, TBK1, UBAP2L, UBE2D3,
G3BP1, CHTF8, NR2C2, WHAMM, PDIA6, ZNF148, TMA16, SETD7, RAB4A, DTX3, LUC7L3, URB2, LATS1, SON, SSU72, DIPK2A, CSNK1G2, NAP1L1, GSR, CS, CCT3, PCDHGB2, EEF2, MAT2B, MATCAP1,
DERL1, MED13L, MPZL3, PPT2, HMGB3, SIN3A, MN1, SP1, SEC11A, RAD23B, SRSF11, MRPS16, PTK2, HECTD1, TJP1, XPO7, UHMK1, DPP9, EHF, AKT2, BCLAF1, MACF1, ELAC2, OAS3, PGD,
ZMYM2, RBM15, NUCB1, SETD5, THRAP3, BAIAP3, NUP153, VARS1, ETV4, ORC1, ATP1A1, KDM5C, NUP188, EFCAB14, MARCKSL1, F2RL1, TXLNA, ATP5MG, MCM7, NDEL1, MFN1, TOP1, PPP6R3, ZC3HAV1, AFG3L2,
PNP, PSME3IP1, CAPZB, VDAC3, KMT2C, HIPK2, BCL9, DHX34, BCOR, RPL36, CTNND1, KPNA2, SC5D, GNL3L, RCAN1, ENSG00000284292, PPIF, SNRPB, HAUS2, CHUK, ALYREF, UBAP1, MCL1, CCND1, KHDRBS1,
BAZ2A, CABLES1, COPS7A, TOB2, METTL16, PPM1A, SRSF6, NUP62, CNOT7, MARVELD2, UBALD1, MCM4, UGDH, SNX5, ADARB1, CLTC, CLIC1, ATXN1, TMED5, GNAI1, NUDT4, RPS4X, ESPL1, VPS25, DNAJA1,
TAF9, CPSF7, CUL1, DHRS7, CAPN2, AP3D1, LYRM2, C8orf33, ZNF48, BAG6, ZFP36L2, TFAM, RIPOR1, IQGAP1, TNPO2, RHEB, SSR2, YWHAZ, B3GNT5, SUCO, PPP1CB, STUB1, PEBP1, EIF3M, TMCO1,
EIF5A, SMURF1, C1orf52, APP, CENPN, AXIN1, CNOT9, GPR17, CENPF, PPP6R1, PANK4, FIGN, U2AF2, EXOC5, LMBRD1, CCN1, CRAMP1, CELF1, ALDH18A1, EXT1, POLR2A, SEC61A1, C18orf54, SRPRB, AFF3,
UNG, PBK, CERS2, SRSF1, MINPP1, DYNLL1, BRK1, SLC25A1, MAPK1, PLAU, NACC2, H2BC14, HSP90AA1, ZBTB10, CGN, SERTAD2, PPIG, MIER1, FXR1, EMG1, GABARAPL2, STIP1, YARS2, CRKL, DHX9,
VAPA, GIGYF1, HUWE1, MYO19, SLC35A2, WTAP, CTCF, DCAF11, SND1, DSG2, FBL, SMG6, COX5B, UBE2T, FTL, TMPO, PPP1R15B, DICER1, TPM3, ZC3H13, EIF2AK3, TRAF4, KDM6B, ILF3, KNL1,
KMT2A, HNRNPK, FADS2, RAB1A, KRI1, ARL5B, YBX1, TMED7-TICAM2, ENTPD7, BAZ1B, IRX5, BTG1, GGA3, RNF6, LSM14A, SMARCA5, TNRC6A, COLEC12, ZBTB43, PUM2, GPATCH2, ODC1, RAP2B, PAFAH1B1, CHD2,
BEX2, ZDHHC20, TRIM37, SEC62, SNRNP200, LMO3, ZNF451, SPIN1, BROX, CAB39, MOB1A, UBN2, STARD7, UBE2N, NCAPD2, RAD54L2, ALG11, BBC3, APH1A, SEMA3A, BTBD3, COX16, ZFHX4, RUSF1, MTF2,
CTNNB1, DIAPH1, SYNE2, CLASRP, ATP5F1C, TMX1, ARL14EP, KIF18A, FAM222B, DDX6, SCD, TMEM59, HNRNPF, PPP1R10, CCT5, ERRFI1, PHF3, PRKAG2, MTPN, YOD1, NKX3-1, CRK, CBX5, BLTP2, SLC25A11,
MAP3K2, HAPSTR1, TSPYL1, HSPA8, DAD1, N4BP2L2, HDGF, SACK1D, YTHDC1, GLE1, LRRN1, DAG1, PPTC7, MAT2A, IST1, MARK2, USP1, HOXB6, LRRC57, PLEKHF2, ETF1, KDM7A, RBM25, SLC52A2, SMARCC2,
MRPL11, RPS25, RNF145, CCNK, BUB1, RNF167, CKAP5, POLR1F, TOX4, KXD1, ZFR, GRPEL2, TFAP4, RPL10A, CPEB3, CDCP1, ZFHX3, MORF4L2, CLPTM1, PRELID3B, NECTIN1, MEF2A, MORC4, CDK13, CBX2,
ZNF800, EIF4A3, CHMP2B, CDC5L, RALGAPB, NDC80, AZIN1, GABARAP, CD44, CEBPZ, PGRMC2, PRKAR1A, ADPGK, FAF2, TUSC2, TRIM14, ACTN4, PSMD11, HMMR, RPA1, USP54, SELENOK, DUSP1, LDLR, SCAF4,
RBM12, MRPS5, ARIH1, RBAK, ACTR8, ACTN1, SERF2, PNN, ENSG00000260272, DDX21, ARID1A, EIF3L, ATF1, ANP32E, KMT2D, SRSF10, KDM2B, SCAF1, SLC7A5, SYNJ2, ALDH3A2, TARBP2, WNK1, ACAA1, DNAJC5,
BPNT2, ILF2, RPL19, F11R, DUSP16, TCF20, HNRNPA0, UBE3C, HACD2, EIF3H, UGCG, PDZD8, ARHGEF11, IFI30, NOC2L, NFIX, CCT4, ATP8B2, RPS2, COPS2, HNRNPH2, GARRE1, KDM5B, SAT1, MLEC,
DRG2, MDK, NCKAP1, TOP2A, NPTN, ZNF726, YTHDF3, AKIRIN1, ATR, SIPA1L1, MLLT10, RAB5B, DDX3X, UNC50, TMEM9B, BNIP2, MARCHF6, MEX3A, ARMC3, GHITM, DDX47, FEM1A, DARS2, SEH1L, ARPC5,
TNFRSF10B, DDI2, ATXN7L3B, STK24, RBM8A, MRPL3, STYX, SPTLC2, CALU, CINP, ADNP2, TUT1, RNF34, RSRC2, TM9SF3, ENSG00000254692, CTNNA1, PSMA2, LARP4B, NDUFS5, SOS1, PRRC2C, GADD45A, AHNAK, YWHAB,
PCBD1, ZRANB2, DCTPP1, ARPP19, NUSAP1, EIF1, VCP, EIF3B, TBL1XR1, UPF3B, ELP6, ZNF3, SNAP29, KCTD2, SPTY2D1, SLC31A1, TMOD3, CALR, ATMIN, MRPL50, PTBP1
